Organism: Homo sapiens
Source: Harmonizome dataset Phosphosite Textmining Biological Term Annotations
Set type: biological term
Association: protein-biological term associations by occurrence of biological term in abstracts of publications describing phosphosite on protein
Measurement: association by text-mining

Genes (481):
STXBP1, LCP2, MAPK1, AHR, CNR1, APTX, APPL1, RPS6KB1, SLC38A3, AANAT, GNA15, SRC, PRKCA, SYK, PFKFB2, GLP1R, STK4, CLCN1, GRIN2A, NOXA1, GSK3A, PTGIR, GRM1, EPB41, PPARA,
PKN1, BCL2, PTPN22, PODXL, KCNJ1, FSCN1, FOXO3, FLOT1, SLC14A2, NACC1, RAB11A, SNAP25, STMN1, PPP1R14B, AQP2, JAK2, AKAP1, CUL5, NEFL, ARHGDIA, LIMK2, TP53, SDC4, CEBPA, EGFR,
CYTH1, RPS6KB2, SP1, RELA, PRKCQ, CD3G, CHRNA4, RRAD, GUCY2C, HVCN1, INPPL1, PRKACA, ITGB4, MARK2, PFN1, WWC1, GRK2, GSTP1, GRIK1, RGS9, MAPK9, MAP2K1, SLC5A6, MYL12B, IRS2,
AKAP13, EIF4EBP1, CASR, LTB4R, PLSCR1, MET, MIP, CORO1B, PTPN7, SLC4A3, EZR, VIM, MAP2, MYF6, PRKCI, HNRNPD, GAP43, MAP3K1, IL6ST, P2RX1, LMNA, GRM5, CDKN1A, STAT1, GRK7,
BAD, CNN3, ADAP1, SLC6A2, KCNC4, SYT6, PAK1, MAPK3, NCF4, MSX2, STAT6, GRID2, GRIN1, RPS6KA5, RPS6KA3, GJB1, MYL9, PPP1R14D, EP300, CYP1A1, PRKCB, SLC12A5, VTN, HSPB1, SLITRK1,
PPP1R14A, TFAP2A, CRYAB, KCNN4, AQP1, IKBKB, ADD1, HMGA1, ADD2, FBXW7, DDI2, HMGB1, ATP1A1, DNM1, NR2F6, DRD2, MKLN1, LIPE, CACNB2, TRPV1, PRKCH, NRGN, CACNG2, RPS6KA1, TNNI3,
ANXA2, NPR2, SLC9A3, PRKCZ, WIPF1, KCNJ13, AKAP12, KCNE3, EWSR1, AQP4, ASIC1, ADRA2A, CTNNB1, HOXA9, SH2B1, SERPINA1, CYTH2, PCGF1, GRIA1, RET, KIT, PLEK, CLDN1, SLC22A1, GNA11,
RASGRP3, TRAF2, KCNK2, PTH1R, GRM7, PDPK1, RND3, ATF2, GABRA4, PLCG1, CARD11, PKD1, STAT3, PRKCE, PRKD1, PPP1R1B, MAP4, KCNE1, SLC24A2, LCP1, PLCB1, AKT1S1, AGTR2, GJA1, TLR5,
SLC1A1, KRAS, HEXIM1, CAD, PRDX6, CFLAR, GNAI2, VDR, NDRG1, AGTR1, ETS2, MPZ, NFKBIA, MARK3, MYOG, MYH10, TH, ERBB2, SLC6A3, H3C1, KCNK3, IRS1, FGFR1, CALY, GNAQ,
SYN1, ITGA3, UGT2B7, KCNJ5, HABP4, CYP3A4, YBX1, CRK, P2RY1, CACNA1D, MYL7, FOSL1, ORAI1, SLC6A6, TTN, MAP1LC3B, PPP1R1A, ALOX5, HTR1A, INSR, OPRD1, PRKCG, PRKG1, CUX1, TBXA2R,
MARCKS, MAPK14, PTPRA, PLD1, PEBP1, TRPC6, ITGB2, CNN1, RASGRP1, KCNJ11, PRKD3, APP, FOXO1, SLC1A2, SLC6A12, CHAT, CD163L1, SATB1, BAX, KCND2, MYCL, ADD3, PPP1R12A, LMNB1, IGFBP6,
PRKAA1, OCLN, KCNAB2, TAGLN, CALD1, ASIC3, GNAZ, FLI1, PITPNA, PKN2, CDKN2A, F11R, GRIA4, CD4, JPH2, MYH9, RPS6, CBL, IQGAP1, CFL1, DGKG, THOC5, PSEN2, PA2G4, DLX3,
CAMK2B, TRPC5, GAB1, RHOA, POLH, PARD3, GABRB3, AKT1, UGT1A7, KCNMA1, SSTR2, PTPN6, TNNT2, CACNA1E, UGT1A10, KCNC3, LCK, F3, KCNQ4, CKM, RDX, NFE2L2, ASIC2, PRKCD, MAT1A,
CTNND1, KLF10, P2RX3, OSBPL9, TRPV6, KRT8, ALB, CSNK1D, CREB1, ESR1, ADCY2, GRIA2, CLDN4, KCNA1, GRIN2B, NDRG2, MAPT, LASP1, AKT3, ARHGDIB, MSN, GRK1, MARCKSL1, PDGFRB, EIF6,
GRIA3, PLA2G4A, RYR2, PIK3R1, TRPV5, KCNQ1, RGS5, RUNX2, P2RY2, MYOD1, PTPN12, HRAS, PIP5K1B, PLN, GPM6A, PFKFB3, OPRM1, TRPV4, MED1, JUN, CAMK2A, TP73, KCNQ2, CD44, ADAM17,
RAF1, H2BC27P, BLVRA, CACNA1C, NTRK1, MEP1B, PAK2, STC2, MAP2K2, PTK2, RACK1, L1CAM, TRPC3, ELAVL1, ARHGAP35, CD34, SYT1, TXN, SCNN1A, NOS3, PTPN11, TJP2, GABRG2, CHUK, KCNJ3,
ILF3, IRAK1, GABRB1, CD226, PLCB3, HNRNPK, G6PD, KCNK10, A1CF, CYSLTR1, MTOR, PDE3A, RBCK1, ADCY6, NCF1, RASSF1, CKAP4, RICTOR, DAB2, PRKD2, HNF4A, MCL1, KCNC1, HES1, YWHAB,
RPLP2, GRIK2, ABCB1, MYBPC3, NOX5, PTPN1, GMFB, MYBPC1, HDAC7, SLC29A1, HCN2, SNAP23, KCNJ8, ACO1, NHERF1, ATP4A, DLG1, RALB, FXYD1, SDC2, NOLC1, TRPM4, CFTR, GSK3B, TUBA1C,
ITGB1, PITPNB, KCNJ12, HNRNPA1, PDE6G, SCN2A, CD36, SHC1, ADRB2, NR2C1, CYTH3, HRH1, PSEN1, CACNA1B, PTK2B, VASP, SCN5A, HSPB6, KCNJ4, PXN, GSTA4, PLCD1, PPP2R5D, PARD3B, EIF2S3,
CCR5, BEST1, GIT1, SMPD1, NR1H4, GLRB

Gene list: pkc
